Organism: Homo sapiens
Source: Enrichr library PFOCR Pathways 2023
Set type: genes read from a pathway figure of a published paper
Resource: https://pfocr.wikipathways.org/

Genes (13):
- AK1 (adenylate kinase 1)
- BRAF (B-Raf proto-oncogene, serine/threonine kinase)
- ENG (endoglin)
- GNA11 (G protein subunit alpha 11)
- GNA14 (G protein subunit alpha 14)
- GNAQ (G protein subunit alpha q)
- HRAS (HRas proto-oncogene, GTPase)
- KIT (KIT proto-oncogene, receptor tyrosine kinase)
- KRAS (KRas proto-oncogene, GTPase)
- NF1 (neurofibromin 1)
- NRAS (NRAS proto-oncogene, GTPase)
- PDK1 (pyruvate dehydrogenase kinase 1)
- PTEN (phosphatase and tensin homolog)

Set: PMC7604490 F2
Study: PMC7604490
